# protein kinase CK2 complex

Organism: Xenopus tropicalis
Source: Gene Ontology annotations
Aspect: cellular component
Evidence codes: IBA biological aspect of ancestor; IEA electronic annotation

A protein complex that possesses protein serine/threonine kinase activity, and contains two catalytic alpha subunits and two regulatory beta subunits. Protein kinase CK2 complexes are found in nearly every subcellular compartment, and can phosphorylate many protein substrates in addition to casein.

Genes annotated directly (2):
- csnk2a1 (casein kinase 2, alpha 1 polypeptide): part of, IBA
- csnk2b (casein kinase 2 beta): part of, IEA; IBA

Identifier: GO:0005956
Synonyms: casein kinase II complex
Parent terms: is a intracellular protein-containing complex; is a serine/threonine protein kinase complex
